# PMC6815046-13073 2019 678 MOESM3 ESM.xlsx-TRIO-Unnamed 0 TRIO

Organism: Homo sapiens
Source: Enrichr library Rummagene kinases
Set type: gene sets mined from supplementary tables of open-access papers
Resource: https://rummagene.com/

Genes (69):
SIRT1, SPEN, IKZF4, OGT, TAB3, MAP4K5, ZMYND11, IRS2, MAP3K3, DTX1, CTNNB1, AMER1, RALGPS1, DPYSL3, ADD2, PIK3R2, APC2, SOCS7, NCOR1, CSK, EP300, PACS1, L1CAM, HDAC4, SRC,
FYN, MAX, TUBB, TRIO, TRAF6, CSNK2A1, CARM1, AKT1, MARK1, SETD1B, MAPT, YWHAZ, SIN3A, YWHAG, ARHGEF7, PPP1R10, VHL, NCOA6, ABL1, ZRANB1, STRIP1, CSNK2A3, GRB2, GSK3B, CBFA2T2,
NCOA3, TSC1, ARHGAP35, AXIN1, YWHAB, PIK3CD, DPYSL2, CRMP1, WDR82, UBC, FASN, MNT, MARK4, BCR, YWHAQ, UBTF, ARHGAP33, DPYSL5, RELA

Study: PMC6815046
